Organism: Homo sapiens
Source: Enrichr library Rummagene kinases
Set type: gene sets mined from supplementary tables of open-access papers
Resource: https://rummagene.com/

Genes (18):
- LRP1 (LDL receptor related protein 1)
- CLEC10A (C-type lectin domain containing 10A)
- CLEC14A (C-type lectin domain containing 14A)
- CLEC4E (C-type lectin domain family 4 member E)
- CLEC5A (C-type lectin domain containing 5A)
- CLEC9A (C-type lectin domain containing 9A)
- OLR1 (oxidized low density lipoprotein receptor 1)
- CLEC12A (C-type lectin domain family 12 member A)
- CLEC4D (C-type lectin domain family 4 member D)
- CD80 (CD80 molecule)
- CCR5 (C-C motif chemokine receptor 5)
- CD4 (CD4 molecule)
- KLRB1 (killer cell lectin like receptor B1)
- CLEC7A (C-type lectin domain containing 7A)
- CLEC6A (C-type lectin domain containing 6A)
- CD86 (CD86 molecule)
- CXCR4 (C-X-C motif chemokine receptor 4)
- CD83 (CD83 molecule)

Gene list: PMC8042121-41467 2021 22375 MOESM4 ESM.xlsx-Figure 2-Figure 2C CLR Expression By Flow Cytometry DCLK3
Study: PMC8042121
